Organism: Homo sapiens
Source: Harmonizome dataset DisGeNET Gene-Disease Associations
Set type: disease
Association: gene-disease associations curated from genetic association studies
Measurement: genetic association by data aggregation from genome-wide association and other genetic association studies

Genes (15):
IL6, TP53, MUL1, PRKN, RPE65, DDX41, CMPK2, IL17A, CHRM3, CBLL2, MYO10, NDUFAB1, TNF, CMPK1, TSPO

Gene set: Dental White Spot
Link: https://www.disgenet.org/browser/0/1/0/C0043154
